AIF1L (Homo sapiens): relations recorded in MSigDB transcription factor motif sets

AIF1L has its expression controlled by BACH1; GATA1; HNF1A; HNF4A; JUN; LEF1; REPIN1; STAT5A; TFAP4.